# PMC10363146-41598 2023 38681 MOESM1 ESM.pdf-412-ZNF365 ZNF365

Organism: Homo sapiens
Source: Enrichr library Rummagene transcription factors
Set type: gene sets mined from supplementary tables of open-access papers
Resource: https://rummagene.com/

Genes (28):
BRAF, NOMO2, PPP2R2C, ITGB3, MAB21L3, NOMO1, MIDEAS, FAM81A, SERP1, METAP1, RNF103, CNTN3, FTH1, ZNF516, ACSL3, BRI3BP, SURF4, ADGRG1, CPNE9, NEURL1B, RALGAPA2, ADM, SNX25, NOMO3, YAP1,
GRIN2B, PTDSS1, GPR52

Study: PMC10363146
